ML102
Homo sapiens, Probes & Drugs

Targets (8):
- AMPC: biochemical pActivity 6.2
- EGFR (epidermal growth factor receptor): biochemical pActivity 6.18
- HTT (huntingtin): biochemical pActivity 4.7
- MAPK1 (mitogen-activated protein kinase 1): biochemical pActivity 5.03
- MAPT (microtubule associated protein tau): biochemical pActivity 4.88
- NPC1 (NPC intracellular cholesterol transporter 1): biochemical pActivity 5.4
- RAB9A (RAB9A, member RAS oncogene family): biochemical pActivity 5.4
- SMN1 (survival of motor neuron 1, telomeric): biochemical pActivity 4.95
